Set: Pseudo-Hurler Polydystrophy
Species: Homo sapiens
Database: Harmonizome dataset DisGeNET Gene-Disease Associations
Link: https://www.disgenet.org/browser/0/1/0/C0033788
Set type: disease
Association: gene-disease associations curated from genetic association studies
Measurement: genetic association by data aggregation from genome-wide association and other genetic association studies

Genes (7):
IL2, GLB1, GNPTG, GNPTAB, MCOLN1, NAGPA, OGA
